Organism: Caenorhabditis elegans
Source: WormCat

Genes (16):
B0035.18, cox-10, cox-11, cox-15, cox-17, cox-4, cox-5A, cox-5B, cox-6A, cox-6B, cox-6C, cox-7C, ctc-1, ctc-2, ctc-3, Y111B2A.2

Category: Metabolism: mitochondria: complex IV
